Organism: Homo sapiens
Source: miEAA, MNDR precursor

microRNAs (132):
hsa-mir-509-2, hsa-mir-1302-5, hsa-let-7a-3, hsa-mir-519a-2, hsa-mir-320d-2, hsa-mir-1233-2, hsa-mir-124-1, hsa-mir-7-2, hsa-mir-30c-2, hsa-mir-1-1, hsa-mir-941-3, hsa-mir-7-3, hsa-mir-512-1, hsa-mir-103a-1, hsa-mir-518a-1, hsa-mir-128-2, hsa-mir-378d-1, hsa-mir-199a-2, hsa-mir-1302-8, hsa-mir-103a-2, hsa-mir-941-1, hsa-mir-7-1, hsa-mir-1302-6, hsa-mir-3179-3, hsa-mir-196a-2,
hsa-mir-3130-1, hsa-mir-320d-1, hsa-mir-518a-2, hsa-mir-521-1, hsa-mir-125b-1, hsa-mir-105-1, hsa-mir-3130-2, hsa-mir-92a-2, hsa-mir-133a-1, hsa-mir-550b-2, hsa-mir-153-1, hsa-mir-550a-1, hsa-mir-516a-2, hsa-mir-1302-1, hsa-mir-196a-1, hsa-mir-129-1, hsa-mir-218-1, hsa-mir-1-2, hsa-mir-19b-2, hsa-mir-516a-1, hsa-mir-9-2, hsa-mir-548d-1, hsa-mir-125b-2, hsa-mir-24-2, hsa-mir-550a-3,
hsa-let-7f-1, hsa-mir-194-1, hsa-mir-548d-2, hsa-mir-24-1, hsa-mir-450a-2, hsa-mir-138-1, hsa-mir-1302-7, hsa-mir-9-1, hsa-mir-3179-1, hsa-mir-181a-1, hsa-mir-1285-2, hsa-mir-103b-1, hsa-mir-941-4, hsa-mir-376a-2, hsa-mir-320b-1, hsa-mir-514a-2, hsa-mir-516b-2, hsa-mir-181b-2, hsa-mir-1302-2, hsa-mir-26a-2, hsa-let-7a-1, hsa-mir-29b-1, hsa-mir-519a-1, hsa-mir-1302-3, hsa-mir-16-2,
hsa-mir-101-2, hsa-mir-329-1, hsa-mir-194-2, hsa-mir-320b-2, hsa-let-7a-2, hsa-mir-548a-2, hsa-mir-320c-1, hsa-mir-135a-2, hsa-mir-512-2, hsa-mir-515-1, hsa-mir-329-2, hsa-mir-513a-1, hsa-mir-548a-3, hsa-mir-103b-2, hsa-mir-514a-3, hsa-mir-509-1, hsa-mir-153-2, hsa-mir-92a-1, hsa-mir-135a-1, hsa-mir-3179-2, hsa-mir-1302-4, hsa-mir-30c-1, hsa-mir-320c-2, hsa-mir-26a-1, hsa-mir-1285-1,
hsa-let-7f-2, hsa-mir-516b-1, hsa-mir-548a-1, hsa-mir-521-2, hsa-mir-133a-2, hsa-mir-138-2, hsa-mir-218-2, hsa-mir-124-3, hsa-mir-105-2, hsa-mir-9-3, hsa-mir-550b-1, hsa-mir-181b-1, hsa-mir-378d-2, hsa-mir-129-2, hsa-mir-376a-1, hsa-mir-16-1, hsa-mir-1233-1, hsa-mir-101-1, hsa-mir-515-2, hsa-mir-514a-1, hsa-mir-526a-1, hsa-mir-450a-1, hsa-mir-128-1, hsa-mir-513a-2, hsa-mir-509-3,
hsa-mir-526a-2, hsa-mir-124-2, hsa-mir-29b-2, hsa-mir-550a-2, hsa-mir-181a-2, hsa-mir-199a-1, hsa-mir-19b-1

microRNA set: Lynch syndrome
